Organism: Rattus norvegicus
Source: Alliance of Genome Resources disease annotations
Further genes annotated only to more specific terms: 527
Evidence codes: IDA direct assay; IEA electronic annotation; IEP expression pattern; IMP mutant phenotype

Associated genes (75):
- Mmp9 (matrix metallopeptidase 9): implicated via orthology, IEA based on MMP9 (Hsa) | implicated, IDA PMID:16317521
- B2m (beta-2 microglobulin): marker via orthology, IEA based on B2M (Hsa)
- Serpina1 (serpin family A member 1): implicated via orthology, IEA based on SERPINA1 (Hsa)
- Mmp13 (matrix metallopeptidase 13): implicated via orthology, IEA based on MMP13 (Hsa)
- Nppc (natriuretic peptide C): marker via orthology, IEA based on NPPC (Hsa)
- Rela (RELA proto-oncogene, NF-kB subunit): marker, IEP PMID:18637019
- Npy (neuropeptide Y): implicated via orthology, IEA based on NPY (Hsa)
- Lmna (lamin A/C): marker, IEP PMID:16620292
- Egr1 (early growth response 1): marker via orthology, IEA based on EGR1 (Hsa)
- Lcat (lecithin cholesterol acyltransferase): implicated via orthology, IEA based on LCAT (Hsa)
- Msr1 (macrophage scavenger receptor 1): implicated via orthology, IEA based on MSR1 (Hsa)
- Cd36 (CD36 molecule): marker via orthology, IEA based on CD36 (Hsa)
- Akr1b1-ps3 (aldo-keto reductase family 1, member B1 (aldose reductase), pseudogene 3): implicated via orthology, IEA based on AKR1B1 (Hsa)
- Il15 (interleukin 15): marker via orthology, IEA based on IL15 (Hsa)
- Ccl5 (C-C motif chemokine ligand 5): marker, IEP PMID:16259780
- Tnfsf10 (TNF superfamily member 10): implicated via orthology, IEA based on TNFSF10 (Hsa)
- Mmp14 (matrix metallopeptidase 14): marker, IEP PMID:12526080 | marker via orthology, IEA based on MMP14 (Hsa)
- Apoh (apolipoprotein H): marker via orthology, IEA based on APOH (Hsa)
- Lipe (lipase E, hormone sensitive type): marker via orthology, IEA based on LIPE (Hsa) | implicated, IDA PMID:10064727
- Ldlr (low density lipoprotein receptor): implicated via orthology, IEA based on LDLR (Hsa)
- Ptgs2 (prostaglandin-endoperoxide synthase 2): implicated via orthology, IEA based on PTGS2 (Hsa)
- Igf1 (insulin-like growth factor 1): marker via orthology, IEA based on IGF1 (Hsa)
- Mmp2 (matrix metallopeptidase 2): implicated via orthology, IEA based on MMP2 (Hsa)
- Itga7 (integrin subunit alpha 7): marker, IEP PMID:14988073
- Lepr (leptin receptor): marker via orthology, IEA based on LEPR (Hsa)
- Pon1 (paraoxonase 1): implicated via orthology, IEA based on PON1 (Hsa)
- Pparg (peroxisome proliferator-activated receptor gamma): implicated, IDA PMID:15967870
- Acat1 (acetyl-CoA acetyltransferase 1): marker via orthology, IEA based on ACAT1 (Hsa)
- Nme2-ps1 (NME/NM23 nucleoside diphosphate kinase 2, pseudogene 1): marker via orthology, IEA based on NME2 (Hsa)
- Tbxas1 (thromboxane A synthase 1): implicated, IDA PMID:11331452
- Mmp12 (matrix metallopeptidase 12): implicated via orthology, IEA based on MMP12 (Hsa)
- Tlr4 (toll-like receptor 4): implicated via orthology, IEA based on TLR4 (Hsa)
- Mmp1 (matrix metallopeptidase 1): implicated via orthology, IEA based on MMP1 (Hsa)
- Ifngr1 (interferon gamma receptor 1): marker via orthology, IEA based on IFNGR1 (Hsa)
- Itga2 (integrin subunit alpha 2): implicated via orthology, IEA based on ITGA2 (Hsa)
- Kdr (kinase insert domain receptor): marker, IEP PMID:15665766 | marker via orthology, IEA based on KDR (Hsa)
- Chi3l1 (chitinase 3 like 1): marker via orthology, IEA based on CHI3L1 (Hsa)
- Abcg5 (ATP binding cassette subfamily G member 5): implicated via orthology, IEA based on ABCG5 (Hsa)
- Abcg8 (ATP binding cassette subfamily G member 8): implicated via orthology, IEA based on ABCG8 (Hsa)
- Met (MET proto-oncogene, receptor tyrosine kinase): marker via orthology, IEA based on MET (Hsa)
- Hp (haptoglobin): implicated via orthology, IEA based on HP (Hsa)
- Akr1b1-ps1 (aldo-keto reductase family 1, member B1 (aldose reductase), pseudogene 1): implicated via orthology, IEA based on AKR1B1 (Hsa)
- Hgf (hepatocyte growth factor): marker via orthology, IEA based on HGF (Hsa)
- F13a1 (coagulation factor XIII A1 chain): implicated via orthology, IEA based on F13A1 (Hsa)
- Tgfbr2 (transforming growth factor, beta receptor 2): marker via orthology, IEA based on TGFBR2 (Hsa)
- Mgp (matrix Gla protein): implicated via orthology, IEA based on MGP (Hsa)
- Apob (apolipoprotein B): implicated via orthology, IEA based on APOB (Hsa)
- Igfbp3 (insulin-like growth factor binding protein 3): marker via orthology, IEA based on IGFBP3 (Hsa)
- Ndufs6-ps1 (NADH:ubiquinone oxidoreductase subunit S6, pseudogene 1): marker, IEP PMID:16620292
- Hspd1l1 (heat shock protein family D (Hsp60) member 1 like 1): implicated via orthology, IEA based on HSPD1 (Hsa)
- Furin (furin (paired basic amino acid cleaving enzyme)): marker via orthology, IEA based on FURIN (Hsa)
- Il10 (interleukin 10): implicated via orthology, IEA based on IL10 (Hsa)
- Tnfrsf14 (TNF receptor superfamily member 14): marker via orthology, IEA based on TNFRSF14 (Hsa)
- Pappa (pappalysin 1): marker via orthology, IEA based on PAPPA (Hsa)
- Tgfb1 (transforming growth factor, beta 1): marker via orthology, IEA based on TGFB1 (Hsa)
- Il6st (interleukin 6 cytokine family signal transducer): implicated via orthology, IEA based on IL6ST (Hsa)
- Notch4 (notch receptor 4): marker via orthology, IEA based on NOTCH4 (Hsa)
- Cdh13 (cadherin 13): marker via orthology, IEA based on CDH13 (Hsa)
- F7 (coagulation factor VII): marker via orthology, IEA based on F7 (Hsa)
- Esr1 (estrogen receptor 1): implicated via orthology, IEA based on ESR1 (Hsa)
- Akr1b1 (aldo-keto reductase family 1 member B1): implicated via orthology, IEA based on AKR1B1 (Hsa)
- Apoa1 (apolipoprotein A1): implicated, IDA PMID:20639628
- Hspd1 (heat shock protein family D (Hsp60) member 1): implicated via orthology, IEA based on HSPD1 (Hsa)
- Il1b (interleukin 1 beta): marker, IEP PMID:17132885 | implicated via orthology, IEA based on IL1B (Hsa) | marker via orthology, IEA based on IL1B (Hsa)
- Alox5 (arachidonate 5-lipoxygenase): implicated via orthology, IEA based on ALOX5 (Hsa)
- Aldh3a1 (aldehyde dehydrogenase 3 family, member A1): implicated via orthology, IEA based on ALDH3A1 (Hsa)
- Mmp1b (matrix metallopeptidase 1b (interstitial collagenase)): implicated via orthology, IEA based on MMP1 (Hsa)
- Alox5ap (arachidonate 5-lipoxygenase activating protein): marker via orthology, IEA based on ALOX5AP (Hsa)
- Alpl (alkaline phosphatase, biomineralization associated): marker via orthology, IEA based on ALPL (Hsa)
- Mmp3 (matrix metallopeptidase 3): implicated via orthology, IEA based on MMP3 (Hsa)
- Ptger4 (prostaglandin E receptor 4): implicated via orthology, IEA based on PTGER4 (Hsa)
- Akr1b1-ps2 (aldo-keto reductase family 1, member B1 (aldose reductase), pseudogene 2): implicated via orthology, IEA based on AKR1B1 (Hsa)
- Nme2 (NME/NM23 nucleoside diphosphate kinase 2): marker via orthology, IEA based on NME2 (Hsa)
- Map3k7 (mitogen activated protein kinase kinase kinase 7): implicated, IMP PMID:35078016
- Lox (lysyl oxidase): implicated, IDA PMID:24127

Disease: arteriosclerosis
An artery disease that is characterized by a thickening and hardening of arterial walls in the arteries.
Identifier: DOID:2349
Synonyms: arterioscleroses; ARTERIOSCLEROSIS DISORDER; arteriosclerotic vascular disease
Parent terms: is a artery disease; is a Arterial Occlusive Diseases
Child terms with annotated genes: Schimke immuno-osseous dysplasia (1); intracranial arteriosclerosis (38); arteriosclerotic cardiovascular disease (104); coronary artery disease (503); intermittent claudication (10); arteriosclerosis obliterans (2); arteriolosclerosis (1)
